# CSNK1D (casein kinase 1 delta)

Organism: Homo sapiens
Source: KEA3, PIPs library
Content: binding partners predicted by PIPs

Interacting proteins (15):
CSNK1A1, PPP6R1, RPS4X, NACA, GRPEL1, ELP1, DVL3, ARHGAP12, SEC23A, UTP3, DVL2, GRPEL2, EIF2B1, CCND2, HCLS1
